hsa-miR-520d-3p
Homo sapiens, Harmonizome dataset TargetScan Predicted Nonconserved microRNA Targets

Link: http://www.targetscan.org/cgi-bin/targetscan/vert_70/targetscan.cgi?mirg=hsa-miR-520d-3p
Set type: microRNA
Association: target gene-microRNA associations predicted using nonconserved miRNA seed sequences
Measurement: association by computational motif search

Genes (368):
GSTM3, ST7L, MED8, MICA, SETD9, NSMCE3, KDM7A, MYO15A, COG5, HOXD8, ANKRD55, DCAF6, SHC4, SLC16A10, LRRC66, C6orf15, EPS8, CROT, PHF12, PIK3CA, MIB1, NFX1, TMEM86A, ARL4D, PDE4D,
GUCA1C, MFAP5, USB1, LARP1B, ZNF77, CXCL1, ANKRD29, THAP5, ZNF250, MLH1, JAK1, AIFM1, CYBB, DYRK2, ZKSCAN1, SZT2, RFX3, PNN, SLC45A2, TET2, FAM50B, APOBEC4, ZNF776, TCAIM, CYB5D2,
GPCPD1, UQCC6, BCL2L15, VPS35, CRHBP, TRIM6, MACIR, MTCP1, HFE, PLA2G3, TPD52L3, ATP11AUN, GPR65, POLE3, CT55, CAMK2N1, BHMT, KRTAP1-3, KHK, MRPL42, SLC2A2, HABP4, ALDOB, FYB2, OXR1,
RBM44, ZNF664-RFLNA, RFLNA, ADAT2, TRDN, C2CD4A, ACADVL, PPM1L, ADAMTSL5, BCLAF1, GLCE, MARCHF11, TIMM17A, MAGEH1, SEC23A, CLEC2B, CCP110, RNASE4, PLAC8, WDR5B, ZNF568, KLHL24, SEMA3C, ABCG2, MASP1,
TMEM62, AGGF1, ZFP1, SMNDC1, ZNF629, ENTPD5, DRAM1, CABLES1, SERF1A, ZC3H11A, SERF1B, MED17, RPGR, CD36, LGI2, WHAMM, GUCY1A1, ABCA10, ERCC4, MBLAC2, FAHD1, HOXA11, GDAP2, GPR82, KIF5B,
EPHA5, MANEA, CNRIP1, CYP4V2, LINC02874, CTSS, RBM46, ZIM3, LMOD3, RNH1, LINC02914, CEP55, VPS53, XPNPEP3, GTPBP4, SLC15A2, PKHD1, OLFM3, GPR34, SUSD1, KIR2DS2, CATSPER2, NHLRC2, GALNT15, NLRP3,
RBBP9, ATP6V1C2, ARHGAP20, VSIG10L, GALNT3, KIR2DS4, SYT13, FAM3C, TEX56P, SLC35D3, SPIDR, SDHAF3, LAMP5, ASB13, ATP6V1B2, LAMP3, PRAF2, UFL1, GMCL1, SCARA5, ZNF239, LRRC10, SLC5A3, KIR2DS5, CYB5R4,
ANKRD45, GRM5, CLEC4D, KIR3DS1, C19orf44, ABHD15, CILP, NEUROD6, ACVR1C, ERBB3, FAM13C, RCOR3, FAM13B, SOX1, PNPLA3, PTPRO, ESS2, BCL10, GOLGA7, UQCC3, DCUN1D4, SAP18, ZNF737, IDI2, MRPL24,
CLLU1, ITSN2, DCAF5, H2AZ2, MPZL2, ZNF474, UBR3, ZNF532, DMP1, RGS9BP, GNGT2, SAMD12, PGRMC1, AUNIP, SAC3D1, PRRG4, SCIMP, TMEM154, TGM2, PDE8A, MSL1, STXBP1, C18orf32, PRDM10, PTK2,
KIR2DL2, KIR2DL1, MYO19, USP9X, NOL8, GK5, TBC1D8B, ZNF236, SH2D7, IHO1, PTPMT1, FMN1, BMPR1A, HNF4G, TRIM9, ABRA, MCM10, MXD3, COL4A2, SFT2D1, RPL17-C18orf32, SAXO1, IGHMBP2, MRM3, PDCD2,
HECTD2, SPACA4, GLO1, DDIAS, SOCS5, FAM110C, DDA1, FGL2, ZNF25, RELA, DPY19L3, PAF1, FMR1, RNASEL, GNPDA2, ZNF229, EZH1, TMEM50B, ACSBG2, CEP164, DCLK1, SLC35F5, DIP2A, SRRT, CARF,
BRWD1, CASP14, STBD1, RBM34, VEPH1, JMY, EGFR, AGTR2, DPF3, BCAP29, HORMAD2, SUZ12, RGL1, MYO10, ZNF799, FEZ2, C16orf89, ZSCAN5B, RNF169, NR4A3, ZNF443, MAGI1, PPP3R2, CPA3, KMT5B,
CPNE1, AKAP19, C5orf63, TRMT9B, CYTH3, GNB4, MYL12B, ZSCAN26, FNDC7, CA12, ZNF711, OR51E1, TXNDC17, ARL13B, TSEN2, PNLIPRP3, PRPF38A, SWI5, THRSP, MYSM1, GRIA1, AOPEP, RTN4IP1, SLC66A1LP, REPIN1,
DCUN1D5, RPS6KA5, ENAM, KCNK15, PHRF1, FYCO1, CLSTN1, IRF1, CACUL1, ALDH1L2, PGBD5, VWA5A, SLC24A2, IFIT5, AGPS, APCS, CARINH, HPS5, SPTLC2, SFTPA1, PTPRT, FERRY3, C9orf72, ELAVL2, SLK,
MIR646HG, SPATA31D3, DNAJC9, PON2, SLC11A1, NFATC4, FXN, FBXO27, NRCAM, TMEM202, UGT2B10, ANK2, SPATA31D4, BTN3A1, CHL1, RAB27B, OPHN1, KBTBD8
